microRNA set: NDST3
Species: Homo sapiens
Database: miEAA, NPInter precursor

microRNAs (2):
hsa-mir-98, hsa-mir-196a-2
